Transcription factor: ZNF578 (zinc finger protein 578)
Species: Homo sapiens
Database: ChEA3 tissue library, muscle
Content: genes co-expressed with the factor in samples of this tissue

Co-expressed genes (300):
AC105339.1, LILRB1, ZNF257, PRLHR, UGT2B15, ZNF681, AICDA, ADAM3A, ZNF876P, SPATA31C1, AL023875.1, ANKRD62, RP11-52B19.10, CFHR3, TPM4P1, GRAMD4P7, SPATA31A7, AC017081.1, AC017081.3, ERICH3, FFAR1, GAPDHP72, AC027612.3, NOTO, OR4F13P,
GPR26, ANKRD30B, MS4A10, LCTL, AKR1D1, ZNF157, AF111168.1, CIBAR1P2, RP11-480I12.9, BMS1P8, SDR42E1, RP11-33O4.2, HERC2P4, ACTG1P21, GAPDHP70, PMCHL1, NPM1P27, RP11-438L7.3, RPS4XP1, RP11-643G16.4, HMGB1P3, RGPD3, RPL23AP58, ABCC11, HADHAP1,
TPM3P6, EEF1B2P7, BTF3P12, KCNG4, RP11-295P9.2, RPL21P135, PRR19, UBE3AP2, HSPA8P14, NPM1P37, RP11-577H5.1, CTC-543D15.1, HNRNPA1P14, ECT2L, CYP3A4, ST13P13, RP11-553P9.1, HSPA8P4, RP11-280O24.3, ATP5F1AP2, ADGRE4P, HMGB1P8, XKR5, TMEM78, ST13P5,
SEC14L1P1, HSP90AB4P, TPT1P4, GAPDHP25, YWHAEP5, RPSAP47, RP11-467H10.1, AC010412.1, AC022405.1, PADI1, ACOXL, HMGB1P39, SKP1P1, HSPB9, IPO8P1, TPT1P10, RP11-744H18.1, CH17-260O16.1, YBX1P10, RPSAP21, ATP5F1AP3, RP11-570L14.1, RPL10AP6, TPT1P5, INSL3,
EEF1B2P1, EEF1A1P30, RP4-764D2.1, RPL5P23, EEF1GP3, AC111200.2, DNAH9, ATP1B1P1, EIF4BP5, NPM1P25, RPL5P4, CCDC27, AP006285.1, AP006285.2, BCORP1, GAPDHP65, RPL24P7, RPS4XP14, RP11-133N21.7, RP11-927P21.5, KCNAB3, HSPD1P16, TNPO1P2, EEF1B2P4, RPSAP6,
AC139143.2, RPL10AP1, HERC2P10, TNPO1P1, CYP21A2, HMGB1P14, RPL7P52, ZNF492, PARP1P1, TPT1P12, HMGB1P11, RPL7P23, RPL5P30, RPL23AP48, RP11-328C8.2, SDR16C6P, AC064850.4, HNRNPA1P16, GAPDHP74, TPT1P14, AC017035.2, GTF2IP5, ST13P15, ZNF90P3, CCT8P1,
RP11-439L8.2, TPI1P3, SLC25A3P2, DIRAS2, GAPDHP76, NBPF2P, RP11-346M5.1, NDE1P2, RP11-379K17.5, RP11-64K7.1, DBIL5P2, HSPA9P1, FTH1P8, HNRNPA1P53, AC019181.3, ATP5PDP4, KLK10, NEK5, HMGB1P31, HNRNPLP2, TERB1, RPS7P11, NPM1P26, RPL23AP18, AP000687.1,
CTD-2270N23.1, RPL23AP32, AC009245.3, RP11-281O15.7, FTH1P7, STMND1, RPL19P20, FTH1P16, EEF1B2P3, RPL7AP60, HNRNPA1P35, ACTG1P12, PIPSL, MKRN9P, TFF2, PEAK3, CTA-351J1.1, RP11-75L1.2, RP11-294O2.1, GAPDHP61, CTD-2561J22.2, GAPDHP73, RPL13AP3, HSP90B2P, PRAM1,
RP11-1348G14.1, EIF3EP1, RPL4P5, HSP90AB7P, RP11-507E23.1, AC026248.1, RPSAP14, NPIPA3, EEF1A1P19, RPL5P24, RP11-364B6.2, RP11-278C7.1, HNRNPA1P50, RP11-259P15.3, EIF4A2P3, ACTG1P14, HSPD1P1, BNIP3P37, DLEC1, RP5-875O13.6, RPL7P11, RP11-297L17.6, SERBP1P5, TBC1D30, COX6B2,
AC000089.3, SUCLA2P1, EEF1A1P25, CASP16P, CH17-12M21.1, RP11-516A11.1, NPM1P29, EEF1A1P14, PDCD6IPP2, BMS1P15, RP11-144C15.2, UBBP2, PRDX3P1, RP11-1H15.1, AC019109.1, BMS1P10, RPL6P29, RP13-104F24.3, GOT2P2, HNRNPA1L2, GOT2P3, RP11-228M15.1, AC109486.1, RPL23AP64, ALDOAP1,
RP4-814D15.2, MOGAT3, RP11-146N23.1, RPL7AP30, RP11-216N14.7, ZNF66, VWFP1, NDUFA9P1, ALDOAP2, RPL4P6, ANKS4B, FKBP9P1, RPL9P31, EEF1GP5, HSPA8P1, RP4-682C21.2, PLEKHS1, AP005901.1, RPL10L, TPI1P1, RPL5P29, RPL13AP6, RP11-583F2.1, TMSB4Y, RP11-275F13.3,
TBX6, EEF1A1P32, HSPA8P5, HNRNPKP1, RPL7P7, GGNBP1, DMBT1L1, GAPDHP60, RP11-767N6.2, GAPDHP69, SERBP1P6, SNTN, EEF1A1P9, RP11-326A19.5, AARD, SMG1P6, RP11-378G13.2, TTC6, AMD1P4, ZNF486, RPL5P9, RINL, TMPRSS11BNL, RPS7P7, SLC36A3
